# C4A

Organism: Homo sapiens
Source: Harmonizome dataset Pathway Commons Protein-Protein Interactions
Set type: interacting protein
Association: protein-protein associations from low-throughput or high-throughput protein-protein interaction data
Measurement: association by data aggregation

complement component 4A (Rodgers blood group). This gene encodes the acidic form of complement factor 4, part of the classical activation pathway. The protein is expressed as a single chain precursor which is proteolytically cleaved into a trimer of alpha, beta, and gamma chains prior to secretion. The trimer provides a surface for interaction between the antigen-antibody complex and other complement components. The alpha chain is cleaved to release C4 anaphylatoxin, an antimicrobial peptide and a mediator of local inflammation. Deficiency of this protein is associated with systemic lupus erythematosus and type I diabetes mellitus. This gene localizes to the major histocompatibility complex (MHC) class III region on chromosome 6. Varying haplotypes of this gene cluster exist, such that individuals may have 1, 2, or 3 copies of this gene. Two transcript variants encoding different isoforms have been found for this gene. [provided by RefSeq, Nov 2014] (NCBI Entrez Gene Database, 720)

Genes (453):
SHANK2, CYP2U1, ZC3H7B, KIAA0232, KIRREL1, IGFALS, FAM117B, CNOT4, HOXA10, H2AZ1, AMBP, CLU, IGKC, PITX2, A2M, AJAP1, SHE, FRMD6, MAGI1, DDX47, TAF2, PRRC2A, FLNA, CALCOCO2, TLN2,
HNRNPC, LIMS1, POP4, NPTX2, CEP55, KIAA0753, JUN, AP1M1, DPM1, GSK3B, RAG1, BAHCC1, C1R, ATP5F1C, GEMIN5, MIA2, HSD17B4, TTR, ZNF292, ZNF354B, SMYD4, ST6GALNAC6, KNG1, FGB, NCOR2,
LBX2, APOC1, TDG, TBL2, UQCRFS1, SIPA1L3, PML, IL16, TMPRSS11A, FOXC2, DNAJB12, MRGBP, CR1, ERP44, MAST4, APOC3, SBNO2, CTR9, ZFHX3, RBFA, PTBP1, MCM4, TMEM131L, GPR158, DENND3,
UBTF, KARS1, TRRAP, RPRD2, PFDN2, AHNAK2, HCFC2, SPATA31H1, SDF4, KRT6B, FANCM, LRP1B, LUZP1, TUFM, CDC26, TRAP1, HSPB1, ATP6V1D, HRG, FCN3, LGALS1, FASTKD1, FRMPD4, ACTC1, ARID4B,
TNFRSF18, SACS, F2, ORM2, MATN4, CACNA1G, DYNC1LI1, TRAK1, PPIP5K2, RAD50, ERBIN, RUNX1, CSF1, PON1, PLA2G4F, NCOR1, SLC25A10, ARG1, TIAM1, XYLT1, HP, C1QC, SERPINH1, PON3, KMT2A,
CPSF2, OBSL1, SH3BP5, MUC5AC, HNF4A, TUBA4A, RIMS2, TNR, GFAP, SAA2, KLF10, ATM, MASP2, PLG, DENND6B, PDLIM4, CD46, KRT14, PKM, MBL2, PF4V1, NAIP, SNRPD2, RBM39, OBSCN,
DHX58, PHC3, LBP, MYC, ANLN, PLOD2, CFI, INSM1, HK1, FCN2, ZNF703, PGD, LUM, RRM1, CFL1, C4BPB, COL6A6, ALPK3, BPTF, FERMT3, DACT1, NPC1L1, CBFB, GSN, AGA,
PRR11, RPS16, SETX, CENPV, AIFM2, RRP1B, FGG, ITGAL, ADAMTS20, RPP30, ACACB, SDHA, XKRX, MRPL14, DIP2B, DNA2, RAB11FIP5, C1QB, KRT10, AMPD3, ABCA1, RFX7, RBM10, IGKV1-5, EPYC,
PRSS3P2, ITIH1, IL1B, APCS, SAMD9L, SERPIND1, SYNE1, ITIH4, FOSL2, USP48, BICRA, HPR, RPS27L, SHBG, TXN, GARIN5B, DUSP15, MRTFA, C4B, NPR1, PPA2, PCBP2, ARID5B, SEC11C, CLEC11A,
MAP3K7, HOXB5, FGA, IMMT, POLR3A, ALB, APOE, ETV3, DDX24, SPTLC2, CP, ST13, CKAP4, CLSTN1, POLG, FZR1, MAX, NAV3, F7, C5, PDHA2, MAP3K1, SERPINA1, CST3, RUNX2,
OPTN, CFD, KALRN, A1BG, TNPO1, APOA2, APOA4, AGK, DNAH8, GTF3C4, ZC3H18, LCN12, MFHAS1, ELFN1, CDV3, APOC2, SQOR, TUBB6, ZNF106, KIF20B, PHF6, PSMD2, SAA4, TPH1, MAGEB10,
MCF2L2, DDX51, ZBTB18, PREX2, SNRPF, IGKV4-1, IGLC3, CSMD2, TEX2, ADNP, RANBP2, GCC2, TPP1, AHNAK, KRT16, WDFY3, OR8D2, OPHN1, RYR2, NUP98, ARFGAP1, EPC1, NCOA3, ABCA9, ITIH2,
AGPAT1, KIF12, DIRAS2, QPCTL, PLA2G4A, IGDCC4, HBA2, H3-3A, ZNF541, RBFOX2, MASP1, MCTP2, ABCB1, KIAA0319, SNX19, USP10, DCD, CHAF1B, AHSG, PRSS3, PRKAR1B, KRT5, ACACA, PCDH1, KRT9,
C3, PSMA3, RALGAPA1, ETV6, CFB, KLC1, UBA1, FAF2, MAP7D1, PSMC1, CAVIN3, KANK2, CD5L, EHHADH, NFIL3, LOX, APOM, C9, ETF1, HPX, C4BPA, CNTN5, KRT13, MYO1D, GABRR1,
FN1, CALD1, MTRF1, OTUD4, IGHG4, PPBP, TAF9, PRG4, IGLL5, ASPM, AP4B1, CEP170, PLEKHH1, CTBP1, PPP2R3B, ATP5PO, CHKB, SMARCA5, BUB1, ZNF586, IGLC1, IGHG1, MUC3A, PALD1, PROS1,
YAF2, FZD10, MAP3K5, IGHG2, BRD10, FCN1, RPS2, OR3A2, MAP1A, PDS5B, LGALS7B, USP36, SMC6, IGF2BP2, NRDC, TRPM1, ZZEF1, EP400, H1-1, UBA52, SUCLG1, BRWD1, HADHB, ZNF740, EXOSC1,
C6, MIDEAS, H2AC4, SMTN, RPS21, MIB1, C3AR1, MED12L, C5AR2, APOA1, CFAP91, ZBTB40, SUCLG2, VTN, TNS2, ABRA, GFPT1, CCM2L, MYO18A, DERL1, IGLC2, DUOX1, C1S, HIRA, KCNG3,
CROCC, NOMO2, TUBB3, QTRT2, CDK5RAP2, C1QA, PADI2, TRABD2A, APC, UBE2L3, CYBA, RPL26L1, SGO2, SH3RF1, WIPF1, KRT1, CNOT11, PHF20, GC, H2BC14, TRIM33, IGHG3, IGLC6, TENM2, DYNLRB1,
CFH, KRT6A, CDC42EP1

Link: http://www.ncbi.nlm.nih.gov/gene/720
